Organism: Rattus norvegicus
Source: Alliance of Genome Resources disease annotations
Evidence codes: IEA electronic annotation

Associated genes (1):
- Ptcd3 (Pentatricopeptide repeat domain 3): implicated via orthology, IEA based on PTCD3 (Hsa)

Disease: combined oxidative phosphorylation deficiency 51
A combined oxidative phosphorylation deficiency that has material basis in homozygous or compound heterozygous mutation in the PTCD3 gene on chromosome 2p11.2.
Identifier: DOID:0112137
Synonyms: COXPD51; PTCD3-RELATED CONDITION
Parent terms: is a autosomal recessive disease; is a combined oxidative phosphorylation deficiency
